Pancreatic Ductal Adenocarcinoma
Homo sapiens, DisGeNET, all sources

UMLS: C1335302
Class: Neoplastic Process

Score 0.3 or more (11):
ACACB, ADA, ABCD2, EPHA3, ADAM11, ADAM19, ACOT9, ABCA12, ABLIM2, SYDE1, ABCB5

Score 0.1 to 0.3 (14):
- BRCA2 (BRCA2 DNA repair associated)
- CDKN2A (cyclin dependent kinase inhibitor 2A)
- EGFR (epidermal growth factor receptor)
- HIF1A (hypoxia inducible factor 1 subunit alpha)
- PDX1 (pancreatic and duodenal homeobox 1)
- KRAS (KRas proto-oncogene, GTPase)
- SMAD4 (SMAD family member 4)
- PIK3CA (phosphatidylinositol-4,5-bisphosphate 3-kinase catalytic subunit alpha)
- PIK3CB (phosphatidylinositol-4,5-bisphosphate 3-kinase catalytic subunit beta)
- PIK3CD (phosphatidylinositol-4,5-bisphosphate 3-kinase catalytic subunit delta)
- PIK3CG (phosphatidylinositol-4,5-bisphosphate 3-kinase catalytic subunit gamma)
- TP53 (tumor protein p53)
- CD274 (CD274 molecule)
- MIR21 (microRNA 21)

Score below 0.1, mostly text-mined (945):
PTEN, BAG3, YAP1, CTNNB1, ERBB2, GPC1, LUM, MYC, TGFB1, VEGFA, LEPQTL1, MSLN, H3P10, BRCA1, EGF, EZH2, GLI1, MUC1, MUC4, AKT1, ATM, CD44, FOXO1, IL6, PDCD1,
SOX9, SPARC, SPP1, STAT3, PDHX, KLF4, MIR212, PARP1, BCL2, COL11A2, FOXM1, HSPA5, TNC, CXCR2, MDM2, MEN1, MAPK3, PTGS2, RAC1, ZEB1, TNF, USP9X, TNFSF10, NRP1, SMUG1,
NUPR1, CD276, MUC16, MALAT1, AKT2, ANXA2, CCND1, RUNX3, CDH1, CLDN4, CRP, CCN2, CTLA4, E2F1, F3, FOXO3, FN1, GNAS, CCN1, IL1A, CXCL8, L1CAM, LCN2, LGALS3, SMAD7,
PGAM1, SERPINB5, PKM, PRKAR1A, PRNP, RELA, S100A4, HNF1A, TFF1, THBS2, TLR4, VIM, WT1, TFPI2, HMGA2, ARID1A, DCLK1, AGR2, IGF2BP3, FERMT2, DKK1, SIRT1, BBC3, RNF43, MUC13,
MIR10B, MIR148A, MIR217, CD24, ABO, ADRA1A, ADRA2B, ALB, ALK, APC, FAS, AQP3, ARG1, ARR3, BMI1, BRS3, KLF9, CASR, CAV1, CCKBR, CDK1, CDC25B, CDK5, CDKN1A, CDX2,
CEACAM5, COX8A, CPOX, CRABP2, CSF2, CX3CR1, CXADR, DCK, DNMT1, DNMT3A, ATN1, DUSP2, DYRK1A, EDNRA, ENO1, SLC29A1, EPHB2, ETS1, F2RL1, FASN, FGFR1, FOLH1, GABPA, GATA6, GLP1R,
GOT1, GPR42, HDAC2, HOXB7, HOXB9, IGF1, IGFBP3, IL4, LGALS1, LGALS4, EPCAM, SMAD2, SMAD3, MIF, MMP7, CEACAM6, NEDD9, NFE2L2, NFKB1, NGF, NT5E, NTS, NTSR1, PLAU, PLEC,
FXYD3, PRRX1, PPP4C, MAPK1, MAP2K7, PRSS1, RAF1, REG1A, ROCK1, RRM2, S100A1, S100B, CCL2, CCL18, CXCL12, SEL1L, SLC2A1, SNAI1, SOAT1, SPG7, SSTR4, STK11, SYT1, TFAP2A, TGFBR1,
TGIF1, THBS1, TIMP1, TTK, TULP3, EZR, XPO1, YY1, CXCR4, DEK, USP5, MIA, BAP1, LGR5, TP63, BECN1, TNFRSF10B, TNFRSF10A, IQGAP1, PROM1, DYRK1B, LPAR2, MTA2, COX5A, ABCG2,
ISG15, NR1I3, TRIM13, NDRG1, RACK1, IGF2BP2, CXCR6, NES, UBE2C, HHLA2, SLC6A14, MMRN1, USP22, BRD4, DGCR5, PDCD4, SETD2, NOX4, UCHL5, DLL4, HHAT, ACKR3, CEMIP, GORASP1, WNK1,
TRPM8, PALB2, CPEB4, AFAP1-AS1, DNER, LRG1, IDO2, PTF1A, LINC01194, MIR143, MIR145, MIR155, MIR15A, MIR183, MIR186, MIR20A, MIR23A, MIR29B2, MIR301A, MIR34A, MIR337, MIR193B, CXADRP1, MIR539, MIR545,
MIR615, MIR454, HOTAIR, C20orf181, ACR, ACTB, ACVRL1, ADAM8, ADCYAP1R1, PLIN2, ADM, ADRB2, GRK3, AP2A1, AGTR2, ALPG, AMFR, ANXA1, APEX1, XIAP, APOC1, APOE, APP, APRT, AQP1,
AQP5, AREG, ARG2, RHOC, ARSA, ASPH, ASS1, ATRX, AXL, AZGP1, BDNF, CFB, BGLAP, CEACAM1, BRAF, ZFP36L2, BTF3, BTG1, BUB1, TSPO, C1QBP, DDR1, CALR, CAMP, RUNX2,
RUNX1, CCND3, CCNG1, CD36, CD40, CD151, CDC20, CDH2, CDH3, CDH15, CDK4, CEBPB, CEL, CFTR, CHEK1, CHGA, CHKA, CHRM3, CHRNA4, CHUK, CLCA1, CNC2, CNN2, COL1A1, COL6A3,
COL9A1, COL9A2, COL9A3, COMP, KLF6, CPB1, CLDN7, CRKL, CSF3, CSK, CSTA, CTSE, CUX1, CYBB, CYP1B1, CYP3A5, DAG1, DAXX, ACE, DCX, DECR1, DPEP1, DPYSL3, DRD2, EFNB2,
EIF4A1, EIF4A2, EIF4EBP1, EIF4G1, EIF5A, ELAVL2, CTTN, ENG, EPAS1, EPO, EPS8, ERBB3, EYA4, ESR1, ESR2, FABP5, PTK2B, FAP, FBP1, FCN2, FGF7, FGF10, GPC5, FGFR2, FGFR4,
FOXC1, FOXL1, FOXC2, FLOT2, FOLR1, FOLR2, MTOR, FUT8, GATA1, GATA3, GATA4, GCHFR, KAT2A, GHR, CXCR3, GRP, GSTP1, GTF2H1, GZMB, HCLS1, HCRT, HDAC1, HGF, HK1, HMOX1,
FOXA1, FOXA2, HNRNPA2B1, HOXC8, HPGD, HRAS, HRH2, PRMT1, HES1, HSPA2, HSPA9, HSPD1, IAPP, IDH1, IDUA, IFI27, IFIT3, IFNG, IGFBP2, IKBKB, IL2RA, IL2RB, IL4R, IL6R, IL12A,
IL13, ILF2, CXCL10, INSM1, INSR, ISG20, ITGB1, ITGB4, EIF6, ITGB6, CD82, KCNH2, KDR, KIT, KRT7, KRT10, KRT19, STMN1, LASP1, LEP, LGALS3BP, LIMS1, LIPE, LOX, LOXL2,
LRP1, LRPAP1, CYP4F3, LTBP2, TM4SF1, NBR1, MAGEA3, MAZ, MCL1, MDH1, MET, MFAP1, CXCL9, MME, MMP1, MMP9, MMP11, MMP14, MNAT1, MRC1, MT-CO2, NUDT1, MUC2, MUC3A, MUC5AC,
MMUT, MUTYH, MYBL2, MYO10, NUCLEOLIN, NEK2, NEU2, NFATC1, NOS2, NOTCH1, NOTCH2, NOTCH3, NRAS, NRDC, YBX1, NTF4, NTRK1, ROR2, NR4A2, TNFRSF11B, ORM1, P2RY2, P4HA1, PA2G4, PAFAH1B2,
PRDX1, SERPINB2, PAX2, PCBP2, PCNA, PDE4D, PDPK1, PDZK1, PENK, PF4V1, PGK1, PIGR, PIM1, PIN1, PKHD1, PLD1, PLG, PMS1, PODXL, POLE, PON1, PPARG, PPM1A, PTPA, PRKAA1,
PRKAA2, PRKAB1, PRKD1, MAP2K1, PRL, PRLR, LGMN, KLK6, KLK10, PSMD9, PSMD11, PTGER4, QSOX1, PTPN11, NECTIN1, PVT1, RAB2A, RAB27A, RAB27B, RALGDS, RNASE3, RNF2, RPE65, RPL15, RPL17,
RPS27, S100A2, S100A8, S100A9, S100A10, S100A11, SAI1, MAPK12, SCN8A, SCT, CCL5, MAP2K4, SFRP4, ST6GAL1, STIL, SKI, SKP2, SLC5A5, SLC8A1, SLC16A1, SLPI, SMARCA4, SMO, SNCA, SOX2,
SPINK1, SREBF1, SREBF2, TRIM21, RO60, SSRP1, ST2, STIM1, STK4, SYP, ADAM17, TAP1, TAT, TBX3, TCF3, TEAD1, TFAM, TFAP2C, TGFA, TGFBI, TGFBR2, TGFBR3, TGM2, THY1, KLF10,
TIMP3, TK1, TLR3, TMPO, TNFRSF1A, TNFRSF1B, TPBG, TPM3, HSP90B1, TRAF2, TRPM2, TTR, TNFSF4, TYMS, UCN, KDM6A, UVRAG, VAV1, VCAM1, WIPF1, WNT7A, PSCA, KMT2D, SLC7A5, NCOA3,
UBL4A, AXIN1, SPARCL1, TAGLN2, ULK1, RECK, IKBKG, CYP4F2, CST7, BHLHE40, KHSRP, PSMG1, NUMB, DYNLL1, B3GALNT1, ADAM15, ADAM9, CES2, CCN4, CDK5R1, ARHGEF7, SQSTM1, MBD2, SOCS3, CLIC3,
GPRC5A, ASH2L, CLDN1, GPR55, LHX2, LONP1, ADIPOQ, NTN1, GGPS1, RASAL2, ROCK2, TBX4, GDF15, EI24, CLOCK, WTAP, AKAP12, ARHGEF10, TTLL4, MTSS1, SPATA2, PLEKHM1, GAB2, DLEC1, FRAT1,
TSPAN1, NAMPT, ATP6AP2, ABCC4, PAK4, DLEU1, TUBB3, DLC1, VAV3, SEMA3C, ZNRD2, UBD, LAMTOR5, KHDRBS1, DCTN6, TNFSF13B, YME1L1, GIPC1, PLAC1, NMU, CKAP4, COPS6, SDS, PSIP1, MAP4K5,
WIF1, CHEK2, GALNT5, TP53TG1, ITGA11, FASTKD2, ZHX2, ARHGEF15, TPX2, PHLPP1, CBX7, NUP62, SNHG1, TRIM29, CADM1, TFIP11, SLC24A2, CLIC4, PNKD, EHF, MYOF, SIGLEC7, LAT, FOXP1, DKK3,
DKK2, AGO2, SERP1, SRPX2, TBK1, RACGAP1, SENP1, RMC1, DUOX2, TAS2R10, FOXP3, ASCC1, TMED7, DESI2, IRAK4, DCTN4, HSPA14, GOLM1, TLR7, CHST15, SIRT6, TLR9, SOX18, ANLN, ESRP1,
CASZ1, NSD3, OCIAD1, TUG1, ANO1, MAP1S, IMP3, QRSL1, FBXW7, RNLS, LAPTM4B, KDM3A, ARHGAP15, EIF5A2, SLC12A9, AKR1B10, PNPLA2, SALL4, MCOLN1, DANCR, IGSF9, PCDH10, CIP2A, HAMP, MUC3B,
ACE2, SAV1, SLC28A3, GOLPH3, VSIR, ARHGEF28, NSD1, DCLRE1C, DEPTOR, WNK2, STK33, AHNAK, DHX58, HMGN5, CCDC51, THAP9, VASH2, PEAK1, JADE1, PREX2, CCDC68, COASY, PDCD1LG2, CLPTM1L, IMMP2L,
REG4, DTNBP1, NT5C1A, TSLP, IL33, MTDH, EGLN3, CDCA5, AHNAK2, SPPL3, ZG16B, TMIGD2, REG3G, EMB, PPARGC1B, MUCL3, MUC17, MPP7, COMMD7, FEZF1-AS1, RASSF6, ANO6, CADM4, MUC20, MPEG1,
SACK1B, RICTOR, SFTA3, SLC41A1, RABL3, SNHG15, SOX2-OT, TICAM2, LINC-PINT, LIN28B, FEZF1, TNFRSF10A-DT, LINC00511, MIR107, MIR10A, MIR125A, MIR130B, MIR132, MIR139, MIR141, MIR142, MIR17, MIR184, MIR192, MIR193A,
MIR200B, MIR200C, MIR204, MIR205, MIR206, MIR216A, MIR221, MIR223, MIR23B, MIR25, MIR27A, MIR29B1, MIR30A, MIR320A, MIR7-1, MIR7-2, MIR7-3, MIR96, FOXB2, MIR135B, MIR323A, MIR367, MIR361, MIR375, MIR377,
DUXAP9, MIR31HG, MIR429, MIR451A, MIR410, MIR494, MIR501, MIR506, MIR483, MIR484, UCA1, SNORA23, MIR557, MIR637, MIR661, CCR2, MIR766, MIR675, MIR216B, MIR940, MIR708, TMEM238L, MIR1246, MIR1294, MIR1253,
MIR664A, TMED7-TICAM2, MIR4295, THAP9-AS1, LINC00673, LINC01133, LUCAT1, HOTAIRM1, RPL17-C18orf32, COMMD3-BMI1, SPRY4-IT1, PANDAR, CCAT2, ZNF451-AS1, GHET1, LINC01638, UPK3B, MTCO2P12, H3P23, H3P40
